# Syringomyelia

Organism: Homo sapiens
Source: Human Phenotype Ontology gene annotations

Dilated, glial-lined cavity in spinal cord. This cavity does not communicate with the central canal, and usually is between the dorsal columns unilaterally or bilaterally along the side of the cord.

Genes with this phenotype in their diseases (39):
- ABCA1 (ATP binding cassette subfamily A member 1): Tangier disease (ORPHA:31150, occasional)
- ACY1 (aminoacylase 1): Aminoacylase 1 deficiency (ORPHA:137754, occasional)
- ALPK3 (alpha kinase 3): cardiomyopathy, familial hypertrophic 27 (OMIM:618052, 1/1)
- ARHGAP19 (Rho GTPase activating protein 19): Charcot-Marie-Tooth disease type 2KK (OMIM:621466, 1/1)
- CCNQ (cyclin Q): Syndactyly-telecanthus-anogenital and renal malformations syndrome (ORPHA:140952, occasional)
- CLP1 (cleavage factor polyribonucleotide kinase subunit 1): pontocerebellar hypoplasia type 10 (OMIM:615803, 1/2)
- COG4 (component of oligomeric golgi complex 4): microcephalic osteodysplastic dysplasia, Saul-Wilson type (OMIM:618150, 1/4)
- CREBBP (CREB binding lysine acetyltransferase): Rubinstein-Taybi syndrome due to 16p13.3 microdeletion (ORPHA:353281, very rare); Rubinstein-Taybi syndrome due to CREBBP mutations (ORPHA:353277, very rare)
- CTNNB1 (catenin beta 1): Intellectual disability-eye abnormalities-microcephaly-peripheral spasticity syndrome (ORPHA:404473, occasional)
- DDHD2 (DDHD domain containing 2): hereditary spastic paraplegia 54 (OMIM:615033, 2/4)
- DDR2 (discoidin domain receptor tyrosine kinase 2): spondyloepimetaphyseal dysplasia-short limb-abnormal calcification syndrome (OMIM:271665)
- DKK1 (dickkopf Wnt signaling pathway inhibitor 1): Arnold-Chiari malformation type I (ORPHA:268882, frequent)
- EP300 (EP300 lysine acetyltransferase): Rubinstein-Taybi syndrome due to EP300 haploinsufficiency (ORPHA:353284, very rare)
- EXT1 (exostosin glycosyltransferase 1): Multiple osteochondromas (ORPHA:321, very rare)
- EXT2 (exostosin glycosyltransferase 2): Multiple osteochondromas (ORPHA:321, very rare)
- FBLN1 (fibulin 1): FBLN1-related developmental delay-central nervous system anomaly-syndactyly syndrome (ORPHA:404451, frequent)
- FBXO11 (F-box protein 11): intellectual developmental disorder with dysmorphic facies and behavioral abnormalities (OMIM:618089, 1/20)
- FEM1B (fem-1 homolog B): neurodevelopmental disorder with behavioral, ear, and skeletal abnormalities (OMIM:621263, 1/4)
- FOXF1 (forkhead box F1): alveolar capillary dysplasia with misalignment of pulmonary veins (OMIM:265380, 1/14)
- HMGA2 (high mobility group AT-hook 2): 12q14 microdeletion syndrome (ORPHA:94063, occasional)
- HNRNPK (heterogeneous nuclear ribonucleoprotein K): Au-Kline syndrome (OMIM:616580, 1/2)
- IL11RA (interleukin 11 receptor subunit alpha): craniosynostosis and dental anomalies (OMIM:614188, 1/2)
- KDM1A (lysine demethylase 1A): palatal anomalies-widely spaced teeth-facial dysmorphism-developmental delay syndrome (OMIM:616728, 1/1)
- LEMD3 (LEM domain containing 3): 12q14 microdeletion syndrome (ORPHA:94063, occasional)
- LRRC7 (leucine rich repeat containing 7): autosomal dominant intellectual developmental disorder 77 (OMIM:621415, 1/1)
- MAU2 (MAU2 sister chromatid cohesion factor): Cornelia de Lange syndrome 7 (OMIM:621570, 1/11)
- NFIA (nuclear factor I A): brain malformations with or without urinary tract defects (OMIM:613735)
- NOTCH2 (notch receptor 2): Hajdu-Cheney syndrome (ORPHA:955, occasional)
- NOTCH3 (notch receptor 3): lateral meningocele syndrome (OMIM:130720, 3/6); Lateral meningocele syndrome (ORPHA:2789, occasional)
- NRAS (NRAS proto-oncogene, GTPase): Neurocutaneous Melanosis (OMIM:249400, occasional)
- POLR1A (RNA polymerase I subunit A): acrofacial dysostosis Cincinnati type (OMIM:616462, 1/1)
- RAI1 (retinoic acid induced 1): PMP22-RAI1 contiguous gene duplication syndrome (ORPHA:477817, occasional)
- RBM8A (RNA binding motif protein 8A): thrombocytopenia-absent radius syndrome (OMIM:274000, 1/26)
- RUNX2 (RUNX family transcription factor 2): cleidocranial dysplasia 1 (OMIM:119600)
- SETD2 (SET domain containing 2, histone lysine methyltransferase): Luscan-Lumish syndrome (OMIM:616831)
- SH2B1 (SH2B adaptor protein 1): Proximal 16p11.2 microdeletion syndrome (ORPHA:261197, very rare)
- SPARC (secreted protein acidic and cysteine rich): osteogenesis imperfecta type 17 (OMIM:616507, 1/2)
- TBX6 (T-box transcription factor 6): spondylocostal dysostosis 5 (OMIM:122600, 1/23)
- TM2D3 (TM2 domain containing 3): neurocardiorenal malformation syndrome (OMIM:621379, 1/1)

Identifier: HP:0003396
Synonyms: Fluid-filled cyst in spinal cord; Syrinx
Parent terms: is a Spinal cord lesion
